Organism: Mus musculus
Source: miEAA, NPInter mature

microRNAs (1):
- mmu-miR-6240

microRNA set: D830013O20Rik
